GO term: microtubule sliding
Species: Candida dubliniensis CD36
Database: Gene Ontology annotations
Description: The movement of one microtubule along another microtubule.
Identifier: GO:0051012
Synonyms: microtubule translocation
Parent terms: is a microtubule-based movement
Child terms with annotated genes: minus-end directed microtubule sliding (1); plus-end directed microtubule sliding (1)
Aspect: biological process
Evidence codes: IEA electronic annotation

Genes annotated directly (1):
- KAR3 (Kar3p): acts upstream of or within, IEA
